Organism: Homo sapiens
Source: miEAA, HMDD precursor

microRNAs (94):
- hsa-mir-93
- hsa-mir-124-2
- hsa-mir-98
- hsa-mir-128-2
- hsa-mir-511
- hsa-mir-124-1
- hsa-mir-195
- hsa-mir-663a
- hsa-mir-483
- hsa-mir-16-2
- hsa-mir-193b
- hsa-mir-5010
- hsa-mir-206
- hsa-mir-146a
- hsa-mir-339
- hsa-mir-375
- hsa-mir-505
- hsa-mir-186
- hsa-mir-26a-2
- hsa-mir-103a-1
- hsa-let-7b
- hsa-mir-148b
- hsa-mir-29a
- hsa-mir-137
- hsa-mir-922
- hsa-mir-212
- hsa-mir-29b-2
- hsa-mir-455
- hsa-mir-4467
- hsa-mir-222
- hsa-mir-103a-2
- hsa-mir-200a
- hsa-mir-15a
- hsa-mir-136
- hsa-mir-9-3
- hsa-mir-330
- hsa-mir-3622b
- hsa-mir-409
- hsa-mir-151a
- hsa-mir-100
- hsa-mir-200c
- hsa-mir-15b
- hsa-mir-20a
- hsa-mir-142
- hsa-mir-26a-1
- hsa-let-7a-5p
- hsa-mir-29b-1
- hsa-let-7d
- hsa-mir-532
- hsa-mir-106b
- hsa-let-7f-5p
- hsa-mir-301a
- hsa-mir-885
- hsa-mir-323a
- hsa-mir-128-1
- hsa-mir-708
- hsa-mir-29c
- hsa-mir-132
- hsa-mir-31
- hsa-mir-9-2
- hsa-mir-766
- hsa-mir-296
- hsa-mir-21
- hsa-mir-590
- hsa-mir-18a
- hsa-mir-144
- hsa-mir-34c
- hsa-mir-34a
- hsa-mir-101-1
- hsa-mir-545
- hsa-mir-937
- hsa-mir-153-1
- hsa-mir-17
- hsa-mir-107
- hsa-mir-613
- hsa-let-7g
- hsa-mir-181c
- hsa-mir-139
- hsa-mir-27a
- hsa-mir-125b-2
- hsa-mir-188
- hsa-mir-33a
- hsa-mir-153-2
- hsa-mir-9-1
- hsa-mir-324
- hsa-mir-191
- hsa-mir-10a
- hsa-mir-155
- hsa-mir-342
- hsa-mir-124-3
- hsa-mir-143
- hsa-mir-26b
- hsa-mir-125b-1
- hsa-mir-148a

microRNA set: Alzheimer Disease
